Organism: Homo sapiens
Source: Rat Genome Database disease ontology annotations
Evidence codes: IEP expression pattern

Genes annotated directly (1):
- CYB5R3 (cytochrome b5 reductase 3): disease progression, IEP PMID:26351264

Disease: estrogen receptor-negative breast cancer
A hormone receptor-negative breast cancer that is characterized by the absence of estrogen receptors.
Identifier: DOID:0060076
Parent terms: is a hormone receptor-negative breast cancer
